# ciliary plasm

Organism: Rattus norvegicus
Source: Gene Ontology annotations
Aspect: cellular component
Evidence codes: IBA biological aspect of ancestor; IDA direct assay

All of the contents of a cilium, excluding the plasma membrane surrounding the cilium.

Genes annotated directly (2):
- Dync2i2 (dynein 2 intermediate chain 2): is active in, IBA
- Nek4 (NIMA-related kinase 4): located in, IDA PMID:21685204

Further genes annotated to more specific terms (229):
Ak8, Akap14, Ambra1, Arfgef2, Arl13b, Arl3, Arl6, Atg14, Atg16l1, Atg5, Atg7, B9d2, Bbof1, Bbs5, Bbs7, Brwd1, C5h1orf87, Camsap3, Ccdc13, Ccdc146, Ccdc17, Ccdc181, Ccdc39, Ccdc40, Ccdc63,
Ccdc66, Ccsap, Cenpf, Cep162, Cfap107, Cfap119, Cfap126, Cfap141, Cfap144, Cfap161, Cfap20, Cfap206, Cfap210, Cfap221, Cfap263, Cfap276, Cfap300, Cfap36, Cfap43, Cfap44, Cfap45, Cfap52, Cfap53, Cfap57, Cfap61,
Cfap65, Cfap68, Cfap70, Cfap77, Cfap90, Cfap91, Cfap95, Cimip2a, Cimip2b, Cimip2c, Ctsh, Cyb5d1, Cys1, Dcdc2a, Dnaaf1, Dnaaf19, Dnah1, Dnah10, Dnah11, Dnah12, Dnah14, Dnah17, Dnah2, Dnah3, Dnah5,
Dnah6, Dnah7, Dnah8, Dnah9, Dnai1, Dnai2, Dnai3, Dnai4, Dnai7, Dnajb13, Dnal1, Dnali1, Dnhd1, Drc1, Drc2, Drc3, Drc4, Dusp21, Dusp3, Dydc1, Dydc2, Dync1i2, Dync2h1, Dync2li1, Dynlt2b,
Dynlt4, Dzip1l, Efcab6, Efhb, Efhc1, Efhc2, Enkd1, Enkur, Erich3, Gabarap, Gli1, Gli2, Gli3, Gnat3, Hydin, Ift140, Ift172, Ift54, Ift57, Ift70a1, Ift70a2, Ift70b, Ift80, Ift88, Inpp5e,
Iqub, Kif17, Kif19, Kif3a, Kif9, Kifap3, Lca5, Lca5l, LOC102550225, LOC103691261, LOC134483113, LOC134483166, Lrrc51, Mak, Map1lc3b, Map4, Mapt, Mark4, Mns1, Mycbpap, Nek8, Nme5, Nme7, Nme8, Nphp1,
Nubp1, Nubp2, Odad1, Odad2, Odad3, Odad4, Pacrg, Pierce1, Pierce2, Pik3c3, Pik3r4, Prkaca, Prkar1a, Prkar2a, Pttg1, Ribc1, Ribc2, Ropn1l, Rp1, Rp1l1, Rpgrip1, Rpgrip1l, Rsph1, Rsph10b, Rsph14,
Rsph4a, Rsph6a, Rsph9, Saxo1, Saxo2, Saxo4, Saxol1, Septin2, Septin7, Septin7-ps5, Septin9, Spaca9, Spag16, Spag17, Spag6, Spag6l, Spag8, Spata4, Spata7, Spef1, Spef2, Spmip10, Spmip11, Spmip5, Spmip6,
Spmip8, Spmip9, Ssna1, Stk36, Tekt1, Tekt2, Tekt3, Tekt4, Tekt5, Tektip1, Tektl1, Tmem67, Togaram1, Tssk6, Ttc21b, Ttll1, Ttll10, Ttll3, Ttll8, Tuba1a, Tubb3, Tubb4a, Tubb4b, Tubb5, Tubb6,
Tulp3, Wdpcp, Wdr11, Wdr35

Identifier: GO:0097014
Synonyms: cilium plasm
Parent terms: is a cytoplasm; part of cilium
Child terms with annotated genes: axoneme (230)
